Disease: follicular thyroid carcinoma
Species: Mus musculus
Database: Alliance of Genome Resources disease annotations
Description: A differentiated thyroid gland carcinoma that has material basis in follicular cells.
Identifier: DOID:3962
Synonyms: follicular adenocarcinoma; follicular adenocarcinomas; follicular adenocarcinoma, well differentiated; follicular carcinoma; follicular carcinoma of the thyroid gland; follicular thyroid carcinomas
Parent terms: is a differentiated high-grade thyroid carcinoma
Child terms with annotated genes: oncocytic carcinoma of the thyroid (4)
Evidence codes: IEA electronic annotation; TAS traceable author statement

Associated genes (4):
- Nras (Nras proto-oncogene, GTPase): implicated via orthology, IEA based on NRAS (Hsa)
- Prkar1a (protein kinase, cAMP dependent regulatory, type I, alpha): implicated, TAS (Prkar1a<tm1.2Lsk>) PMID:22514108
- Pten (phosphatase and tensin homolog): implicated, TAS (Pten<tm2.1Ppp>) PMID:20676139; TAS (Pten<tm1Hwu>) PMID:22167068
- Thrb (thyroid hormone receptor beta): implicated, TAS (Thrb<tm1.1Syc>) PMID:15231697; TAS PMID:15231697

Further genes annotated to more specific terms (4):
- Timm44 (translocase of inner mitochondrial membrane 44)
- Ndufa13 (NADH:ubiquinone oxidoreductase subunit A13)
- Psmb9 (proteasome (prosome, macropain) subunit, beta type 9 (large multifunctional peptidase 2))
- Cbx7 (chromobox 7)
